microRNA set: RP11-123O10.3
Species: Homo sapiens
Database: miEAA, NPInter mature

microRNAs (1):
hsa-miR-106a-3p
